Organism: Homo sapiens
Source: Rat Genome Database disease ontology annotations
Evidence codes: IAGP association of genotype and phenotype

Genes annotated directly (1):
- NPRL3 (NPR3 like, GATOR1 complex subunit): IAGP from ClinVar

Disease: familial temporal lobe epilepsy 2
A temporal lobe epilepsy characterized by autosomal dominant inheritance of complex or partial seizures and childhood febrile seizures that has material basis in variation in the chromosome region 12q22-q23.3.
Identifier: DOID:0060755
Synonyms: ETL2; FTLE
Parent terms: is a autosomal dominant disease; is a temporal lobe epilepsy
